Organism: Homo sapiens
Source: Enrichr library Rare Diseases AutoRIF ARCHS4 Predictions
Set type: genes associated with a disease
Resource: https://amp.pharm.mssm.edu/geneshot/

Genes (200):
ACO1, ACTN4, ADAM15, ADAM9, ADIPOR2, ADRM1, AHCY, AJUBA, ANKRD52, ANO6, ANXA11, AP3D1, APH1A, APLP2, ARFGEF2, ARHGEF16, ARHGEF5, ASS1, B3GNT3, BAIAP2L1, BLTP2, CALR, CANX, CAPN1, CAPN2,
CBLC, CCDC47, CD2AP, CDC42BPB, CEP170B, CERS2, CGN, CLDN7, CLPTM1L, CLTC, CLUH, CNOT1, CNOT12, COPG1, CTNNA1, CTNND1, CYFIP1, DAG1, DDB1, DHX37, DSG2, EIF3B, EIF4G1, ENTPD7, EPCAM,
EPHA2, EPHX1, EPS8L2, ESRRA, ETF1, EXT2, F11R, FAM120A, FBP1, FERMT1, FLII, FLNB, GANAB, GCN1, GIPC1, GNA11, GNG12, GSR, HDGF, HDLBP, HMGXB3, HSPA9, HYOU1, IARS2, ICMT,
IL13RA1, ILRUN, INF2, INTS1, IPO7, IRAK1, ISY1-RAB43, ITGA3, ITGB5, ITPR3, JUP, KDELR2, KDM5C, KIF1C, KLF5, KRT7, LAD1, LAMP1, LASP1, LGALS3BP, LIMA1, LMNA, LMNB2, LRP5, LRRC59,
LSR, MET, MGAT4B, MISP, MLEC, MOGS, MST1R, MYBBP1A, MYH14, MYH9, MYO1B, MYO1C, MYO1D, MYO1E, MYO5B, MYOF, NACC1, NDST1, NFE2L1, NHSL3, NIBAN2, NOMO1, NOP9, NR1I2, NUCB1,
OGDH, OSBP, P4HB, PACSIN2, PCK2, PCYT2, PDCD6IP, PDIA3, PDIA4, PDIA6, PDXK, PES1, PIEZO1, PKM, PKP3, PLCB3, PLXNB2, POFUT1, PSMD2, PSMD3, PTBP1, PVR, RAD23B, RER1, RHOC,
RPN1, RPS6KA4, RRBP1, S100A16, SACK1G, SACK1H, SDC1, SDC4, SDF4, SEC24C, SEC61A1, SERINC2, SHB, SHC1, SLC1A5, SLC27A4, SLC39A14, SLC39A7, SLC4A2, SMG5, SND1, SNX33, SPINT1, SPR, SQSTM1,
SRXN1, ST14, STEAP3, SURF4, TJP2, TKT, TM9SF3, TMBIM1, TMED2, TMEM54, TMEM63B, TNFRSF12A, TNFRSF21, TNS3, TPD52L2, TRAF7, TRIM28, TUBB4B, TWF1, UBE3C, UPF1, VARS1, VCP, WDR1, ZDHHC5

Gene set: Mirizzi syndrome
